Phenotype: decreased protein level during meiosis I
Species: Schizosaccharomyces pombe
Database: PomBase single-locus phenotype annotations
Description: A cell phenotype in which the amount of protein measured in a cell during the first meiotic nuclear division is lower than normal. Total protein or a specific protein may be affected.
Identifier: FYPO:0004938
Synonyms: decreased protein level during first meiotic nuclear division; reduced protein level during meiosis I
Parent terms: is a decreased protein level
Child terms with annotated genes: decreased protein level during meiotic anaphase I (1)

Genes whose perturbation gives this phenotype (1):
- mei4 (DNA-binding forkhead transcription factor, meiotic Mei4): mei4delta (deletion, Western blot assay) PMID:17804800

Further genes annotated to more specific terms (1):
mes1
